GO term: negative regulation of protein ubiquitination
Species: Mus musculus
Database: Gene Ontology annotations
Description: Any process that stops, prevents, or reduces the frequency, rate or extent of the addition of ubiquitin groups to a protein.
Identifier: GO:0031397
Synonyms: down regulation of protein ubiquitination; down-regulation of protein ubiquitination; downregulation of protein ubiquitination
Parent terms: is a regulation of protein ubiquitination; is a negative regulation of protein modification by small protein conjugation or removal
Regulates: negatively regulates protein ubiquitination
Child terms with annotated genes: negative regulation of ubiquitin-protein transferase activity (6); negative regulation of protein polyubiquitination (9); negative regulation of protein autoubiquitination (1)
Aspect: biological process
Evidence codes: IBA biological aspect of ancestor; IDA direct assay; IEA electronic annotation; IGI genetic interaction; IMP mutant phenotype; ISO sequence orthology; ISS sequence or structural similarity

Genes annotated directly (31):
- Adgrb1 (adhesion G protein-coupled receptor B1): involved in, IMP PMID:25751059
- Atg5 (autophagy related 5): acts upstream of or within, IMP (negatively regulates protein ubiquitination) PMID:17450150
- Bag2 (BCL2-associated athanogene 2): involved in, IGI with UniProtKB:P10636 (has input Mapt) PMID:19228967; IEA; ISO
- Bag5 (BCL2-associated athanogene 5): involved in, ISS (has input UniProtKB:Q9BXM7); IBA; ISO; IEA; 1 more
- Bex1 (brain expressed X-linked 1): involved in, IDA (has input Fem1b) PMID:34562363
- Bex2 (brain expressed X-linked 2): involved in, IDA (has input Fem1b) PMID:34562363
- Bex3 (brain expressed X-linked 3): involved in, IDA (has input Fem1b) PMID:34562363
- Bex4 (brain expressed X-linked 4): involved in, IDA (has input Fem1b) PMID:34562363
- Cav1 (caveolin 1, caveolae protein): involved in, IMP PMID:22277751; IEA; ISO
- Cdk5 (cyclin dependent kinase 5): acts upstream of or within, IMP PMID:17591690
- Chp1 (calcineurin-like EF hand protein 1): involved in, ISS
- Cry1 (cryptochrome circadian regulator 1): involved in, IDA PMID:11889036
- Fyn (Fyn proto-oncogene, Src family tyrosine kinase): acts upstream of or within, IDA (negatively regulates protein ubiquitination) PMID:24627473
- Gbp4 (guanylate binding protein 4): acts upstream of or within, IGI with Traf6 PMID:22095711
- Gclc (glutamate-cysteine ligase, catalytic subunit): acts upstream of or within, IMP PMID:17189825
- Klhl40 (kelch-like 40): acts upstream of or within, IDA (negatively regulates protein ubiquitination) PMID:24960163 | involved in, IBA
- Minar1 (membrane integral NOTCH2 associated receptor 1): involved in, ISS; ISO; IEA
- N4bp1 (NEDD4 binding protein 1): involved in, IDA PMID:17592138; IBA
- Nxn (nucleoredoxin): involved in, IMP PMID:20970343; IBA
- Ogt (O-linked N-acetylglucosamine (GlcNAc) transferase (UDP-N-acetylglucosamine:polypeptide-N-acetylglucosaminyl transferase)): involved in, IDA PMID:23395176; IEA; ISO
- Pabpn1l (poly(A)binding protein nuclear 1-like): acts upstream of or within, IDA (has input Btg4) PMID:32558204
- Park7 (Parkinson disease (autosomal recessive, early onset) 7): acts upstream of, ISO | involved in, IMP (has input Hif1a) PMID:24899725; IEA; ISO
- Peli3 (pellino 3): acts upstream of or within, IGI with Traf6 PMID:23042151
- Per2 (period circadian clock 2): involved in, IDA PMID:11889036
- Prkce (protein kinase C, epsilon): involved in, IMP (occurs in mitochondrion) PMID:25470454
- Prkcg (protein kinase C, gamma): involved in, IMP PMID:23185022; IEA; ISO
- Rasd2 (RASD family, member 2): involved in, ISO; IEA
- Sqstm1 (sequestosome 1): involved in, IDA PMID:20173742; IDA PMID:20421418; ISS; IEA; 1 more
- Svbp (small vasohibin binding protein): acts upstream of or within, ISO | involved in, IBA
- Tspo (translocator protein): involved in, IMP (occurs in mitochondrion) PMID:25470454
- Ubxn1 (UBX domain protein 1): involved in, ISS; IBA; IEA; ISO

Genes annotated directly: involved in, ISS; IEA; ISO (13):
Caml, Cdk1, Cep78, Gtpbp4, Isg15, Ivns1abp, Sirt7, Spopl, Spry2, Ufl1, Usp4, Vps28, Wnk1

Genes annotated directly: involved in, IEA; ISO (10):
- Sh3rf2 (SH3 domain containing ring finger 2)
- Hdac8 (histone deacetylase 8)
- Tnfaip3 (tumor necrosis factor, alpha-induced protein 3)
- Rps3 (ribosomal protein S3)
- Prmt3 (protein arginine N-methyltransferase 3)
- Pinx1 (PIN2/TERF1 interacting, telomerase inhibitor 1)
- Dnaja1 (DnaJ heat shock protein family (Hsp40) member A1)
- Senp2 (SUMO/sentrin specific peptidase 2)
- Gnl3l (guanine nucleotide binding protein nucleolar 3 like)
- Akt1 (Akt serine/threonine kinase 1)

Genes annotated directly: involved in, ISO (6):
- Hspa1a (heat shock protein family A (Hsp70) member 1A)
- U2af2 (U2 small nuclear ribonucleoprotein auxiliary factor (U2AF) 2)
- Mtor (mechanistic target of rapamycin kinase)
- Hspa1b (heat shock protein family A (Hsp70) member 1B)
- Arrb1 (arrestin, beta 1)
- Arrb2 (arrestin, beta 2)

Further genes annotated to more specific terms (16):
- Abl1 (Abl proto-oncogene 1, non-receptor tyrosine kinase)
- Cep63 (centrosomal protein 63)
- Dtx3l (deltex 3-like, E3 ubiquitin ligase)
- Dysf (dysferlin)
- Fbxo5 (F-box protein 5)
- Gps2 (G protein pathway suppressor 2)
- Mad2l1 (MAD2 mitotic arrest deficient-like 1)
- Mad2l2 (MAD2 mitotic arrest deficient-like 2)
- Marchf7 (membrane associated ring-CH-type finger 7)
- Parp10 (poly (ADP-ribose) polymerase family, member 10)
- Plaa (phospholipase A2, activating protein)
- Ppia (peptidylprolyl isomerase A)
- Stk33 (serine/threonine kinase 33)
- Trim44 (tripartite motif-containing 44)
- Ttc36 (tetratricopeptide repeat domain 36)
- Usp44 (ubiquitin specific peptidase 44)
